Organism: Homo sapiens
Source: Probes & Drugs

Targets (5):
- LEF: biochemical pActivity 5.7
- LMNA (lamin A/C): biochemical pActivity 5.9
- TSHR (thyroid stimulating hormone receptor): biochemical pActivity 5.2
- POLB (DNA polymerase beta): biochemical pActivity 6.1
- AMPC: biochemical pActivity 4.3

Compound: PD232681
